Relations of Homo sapiens FAM193A in curated interaction databases, through Pathway Commons

FAM193A interacts with AGBL4 (BioGRID) [PMID 36674791]; AGPS (BioGRID) [PMID 34079125]; AMOT (BioGRID) [PMID 34079125]; ANAPC2 (BioGRID) [PMID 34079125]; ANKRD17 (BioGRID) [PMID 29395067]; ANKRD28 (IntAct/BioGRID) [PMID 24255178]; AP2B1 (BioGRID) [PMID 34079125]; APEX1 (BioGRID) [PMID 28986522]; ATG16L1 (BioGRID) [PMID 37689310]; CEP85 (BioGRID) [PMID 29395067]; CHCHD4 (BioGRID) [PMID 33961781]; CNOT1 (BioGRID) [PMID 29395067]; CNOT2 (BioGRID) [PMID 29395067]; CNOT6L (BioGRID) [PMID 29395067]; CNOT7 (BioGRID) [PMID 29395067]; CNOT9 (BioGRID) [PMID 29395067]; COP1 (BioGRID) [PMID 37689310]; CPEB4 (BioGRID) [PMID 29395067]; CTIF (BioGRID) [PMID 29395067]; CTNNB1 (BioGRID) [PMID 34079125]; CUL3 (BioGRID) [PMID 35563538]; DCAF4 (BioGRID) [PMID 37689310]; EGLN3 (IntAct/BioGRID) [PMID 26972000]; FAM120C (BioGRID) [PMID 29395067]; FGF11 (BioGRID) [PMID 33961781].
FAM193A interacts with GARRE1 (BioGRID) [PMID 29395067]; GSK3A (BioGRID) [PMID 36779422]; GSK3B (BioGRID) [PMID 36779422]; H3C13 (IntAct) [PMID 30021884]; H3C14 (IntAct) [PMID 30021884]; H3C15 (IntAct) [PMID 30021884]; HSPA12B (BioGRID) [PMID 33957083]; IBTK (BioGRID) [PMID 29395067]; KDM1A (BioGRID) [PMID 34709266]; KRT8 (BioGRID) [PMID 34079125]; LATS1 (BioGRID) [PMID 34079125]; MARF1 (BioGRID) [PMID 29395067]; MDM4 (IntAct/BioGRID) [PMID 28514442, 33961781]; MEX3B (BioGRID) [PMID 29395067]; NAA40 (BioGRID) [PMID 33916271]; OBI1 (BioGRID) [PMID 29395067]; PHF21A (BioGRID) [PMID 34709266]; PTK2 (BioGRID) [PMID 34079125]; RC3H1 (BioGRID) [PMID 30209976]; RC3H2 (BioGRID) [PMID 30209976]; RCOR1 (BioGRID) [PMID 34709266]; RIGI (BioGRID) [PMID 32513696]; RNF113A (BioGRID) [PMID 35819319]; RNF43 (BioGRID) [PMID 34702444]; SAMD4B (BioGRID) [PMID 29395067].
FAM193A interacts with SMG7 (BioGRID) [PMID 29395067]; SQSTM1 (BioGRID) [PMID 34079125]; STAU1 (BioGRID) [PMID 29395067, 36232890]; STIL (BioGRID) [PMID 34079125]; SYCE1 (BioGRID) [PMID 33961781]; SYNE3 (BioGRID) [PMID 34079125]; TCOF1 (IntAct/BioGRID) [PMID 30021884]; TIPARP (BioGRID) [PMID 35439318]; TLE2 (BioGRID) [PMID 37689310]; TLE3 (BioGRID) [PMID 37689310]; TNRC6A (BioGRID) [PMID 29395067]; TNRC6B (BioGRID) [PMID 29395067]; TRIM25 (BioGRID) [PMID 29395067]; TRIM37 (BioGRID) [PMID 32908313]; UNK (BioGRID) [PMID 29395067]; VIRMA (BioGRID) [PMID 29507755]; YTHDF3 (BioGRID) [PMID 29395067]; ZC3H7A (BioGRID) [PMID 29395067]; ZFP36 (BioGRID) [PMID 29395067]; ZRANB1 (BioGRID) [PMID 35944360].